# regulation of synapse maturation (GO:0090128)

Organism: Rattus norvegicus
Source: miEAA, GO Annotations indirect mature

microRNAs (1):
- rno-miR-133a-5p
